lipid import into cell
Bos taurus, Gene Ontology annotations

The directed movement of a lipid from outside of a cell into a cell. This may occur via transport across the plasma membrane or via endocytosis.

Identifier: GO:0140354
Parent terms: is a lipid transport
Child terms with annotated genes: long-chain fatty acid import into cell (7)
Aspect: biological process
Evidence codes: IEA electronic annotation

Genes annotated directly (1):
- PLPPR4 (phospholipid phosphatase related 4): involved in, IEA

Further genes annotated to more specific terms (7):
- CD36 (CD36 molecule (CD36 blood group))
- LOC518526 (CD36 molecule (thrombospondin receptor))
- RPS6KB1 (ribosomal protein S6 kinase B1)
- SLC27A1 (solute carrier family 27 member 1)
- SLC27A2 (solute carrier family 27 member 2)
- SLC2A1 (solute carrier family 2 member 1)
- SPX (spexin hormone)
